# hsa-miR-3620

Organism: Homo sapiens
Source: Harmonizome dataset TargetScan Predicted Conserved microRNA Targets
Set type: microRNA
Association: target gene-microRNA associations predicted using conserved miRNA seed sequences
Measurement: association by computational motif search

Genes (230):
TMEM170B CAPRIN1 MICAL2 PYGO2 MYT1 HTR7 TTC23 FBXO30 SRPK1 MAN1A2 TMEM161B PKHD1 PFN2 CYSRT1 NCOA6 SPTY2D1 RAP2A FKBP15 E2F3 SYNGAP1 KCNB1 SAR1B SLC26A2 ELAVL3 HNRNPA1
EVA1A FOXN1 MYL4 FAM43B DLGAP1 C10orf62 NUAK1 NTRK1 CCDC70 TIMM50 OAZ2 CTSF UBQLN4 LARP1B ZCCHC3 PADI1 AMER1 RBSN EIF2B1 NRBF2 MED14 RIMS2 TRIM25 TBL1XR1 HES2
CIMAP1D CELF6 CAMKK2 PISD EPHA5 GPBP1L1 SSX2IP WDR26 FBXO40 PARVA SERPINE1 ARRDC3 ARK2C LRRC15 ZFP91 HIC2 PRRT3 NLGN3 KAT6B PHF21A LIMK1 KLHL29 BAZ2B PGM2L1 RAPH1
EPHA10 RCAN2 CIT CACNA1I TENM2 ANKRD13A CALCR EPHA8 SELPLG LIN28B PRDM1 RASGRF1 TUB GEMIN8 NDFIP2 SRSF1 PTPN18 ZNF853 PCDH19 PTAFR HOXA1 KYNU SSR3 PRR12 IRS1
OPCML PTBP2 USF2 AGPAT3 TMEM167B PLPPR2 CHL1 MIDEAS WDR1 MAGED2 FAM120A HK2 CACNG2 ZNF768 APBA1 TRIM14 SYT3 CSGALNACT1 RARG MARCKS FOXJ3 SLC26A5 TMEM130 WDR5 KLHDC10
AMOT RACGAP1 MBNL3 EIF1AD GOSR2 USP46 C6orf62 SZRD1 WIPF2 HAO1 ELOF1 ISG20L2 ADAMTS4 ARFIP2 TCEANC2 H3-3B HIPK2 SLC25A1 ZFHX4 POU6F1 TSPAN9 KCNK3 SMG5 CNTF SRGAP1
NCOA7 C1orf226 AOC3 ANKRD13B CD44 FOSL2 BTRC FKBP4 BCLAF1 WDTC1 SLC6A7 GRSF1 SLC24A2 ARHGEF37 NOL6 CCDC120 TBKBP1 DOK6 LRRC10B NFIB MTSS2 C1QTNF6 MED1 PITPNM3 NUFIP2
INKA2 ERGIC1 FAM53C MPDU1 GNAT1 PALM2AKAP2 ANKRD52 MTMR3 DUSP3 PRKCA PTAR1 SPTBN4 VANGL1 PITPNM2 DOCK3 FAM131B KDM6B CREB1 JADE2 CACNA2D2 ZNF24 TMEM132E LIN28A ACVR1B PPP2R5C
TMEM185B AFF4 BMF ONECUT2 SCRT1 ZC3H12B ZBTB43 ZNF710 RORA MEF2D SLC25A53 RIMKLA GDF11 CYB561D1 EIF4EBP2 EFHD2 NRP2 PLXNA4 KHNYN SPRY3 FKBP5 OLFML2A GPR26 RBFOX2 SLC7A2
SGPL1 FMN1 FAIM2 MLEC KLF13

Link: http://www.targetscan.org/cgi-bin/targetscan/vert_70/targetscan.cgi?mirg=hsa-miR-3620
